afferent axon development in posterior lateral line nerve
Danio rerio, Gene Ontology annotations

The process whose specific outcome is the progression of an afferent axon in the posterior lateral line nerve over time from its formation to the mature structure. This process includes axonogenesis and pathfinding of the afferent axons in the posterior lateral line nerve.

Identifier: GO:0048933
Parent terms: is a afferent axon development in lateral line nerve; part of posterior lateral line nerve development
Aspect: biological process
Evidence codes: IMP mutant phenotype

Genes annotated directly (1):
- nsfa (N-ethylmaleimide-sensitive factor a): acts upstream of or within, IMP PMID:16875686; IMP PMID:22073277
